PMC555753-1471-2164-6-37-S4.xls-Abba Et Al 2004-Additional File 4 Cross-platform Comparison Of The Up-Modulated Transcripts In ER Breast Carcinomas
Homo sapiens, Enrichr library Rummagene signatures

Study: PMC555753
Set type: gene sets mined from supplementary tables of open-access papers
Resource: https://rummagene.com/

Labelled up (166):
ABCA3, ABCD3, ACADSB, ADGRB2, AGR2, AIG1, ALCAM, ANXA9, AR, ASAH1, AZGP1, BBC3, BCL2, BHLHE40, BMPR1B, BTF3, BTG2, C4A, C4B, C4B_2, CACNA2D2, CCND1, CCNG2, CELSR2, CHAD,
CREBBP, CRIM1, CRIP2, CROT, CSNK1A1, CYB5R1, CYBRD1, DACH1, DBNDD2, DCTD, DHX34, DLG3, DNAL1, DPP6, DUSP4, ECM1, EEF1A2, ELP2, EMP2, ESR1, EVL, FBP1, FCGRT, FGD3, FLNB,
FOXA1, FUT8, GATA3, GJA1, GLUD1, GLUD2, GLUL, GSTM3, GSTZ1, H2AZ2, H2BC5, HDGFL3, HMGCL, HNRNPA1, HNRNPA1L2, HNRNPA1L3, HSD17B4, HSPA1A, HSPB1, IGFBP4, IL6ST, IMPACT, IRS1, IRX5, ISOC1,
ITGB5, ITGBL1, JADE2, KCTD3, KIAA0232, KIAA1143, KIF12, KRT18, LAMP5, LAT, LDLRAD4, LRBA, LRIG1, LRP2, LRRC17, MIDEAS, MIPEP, MORF4L2, MPP7, MUC1, MYB, MYLIP, MYO6, MYOF, NAT1,
NAT2, NAV1, NEIL1, NHERF1, NHSL3, NPY1R, NSF, NTN4, PDCD4, PIGT, PINK1, PLAAT3, PLAT, PPP2CA, PPP2R5A, PRKAR1A, PRKAR2B, PTP4A2, PTPRT, PURA, QDPR, RAB31, RARA, RASA1, REEP6,
RGS5, RNASE4, RNF123, RPLP1, SCUBE2, SDC4, SEC14L2, SEC24C, SEMA3C, SH3BGRL, SHROOM3, SIAH2, SLC39A6, SNX1, SPARCL1, SREBF1, SSBP2, ST6GALNAC2, STARD10, STK39, SULF2, SUSD3, SYTL4, TAF1C, TCEAL1,
TFF1, TFF3, TGFB3, THBS4, TJP3, TPBG, TRAF5, TRAK1, TSPAN13, TSPAN15, UGCG, VAV3, WFDC2, WWP1, XBP1, XPA
